# CORL47 LUNG TenPx20

Organism: Homo sapiens
Source: Enrichr library CCLE Proteomics 2020
Set type: proteins with high abundance in a cell line or tissue by mass spectrometry
Resource: https://portals.broadinstitute.org/ccle

Genes (891):
AARSD1, ABCA3, ABCB5, ABHD3, ABI2, ABTB3, ACTL6A, ACTL6B, ACTR1B, ACYP1, ADAM22, ADGRL3, ADH1C, ADM, ADNP2, ADO, AFF1, AGTPBP1, AGXT, AIMP2, AKAP5, AKT3, ALCAM, ALDOB, ALKBH1,
ALKBH2, ALMS1, AMER2, AMOTL1, AMPH, ANKRA2, ANKRD10, ANKRD54, ANKS3, ANKS6, ANO8, AP3B2, APBA1, APEX2, ARB2A, ARHGAP23, ARHGEF26, ARHGEF37, ARK2N, ARL10, ARL6, ARL6IP4, ARMCX4, ARMCX5, ARNT2,
ASF1B, ASH2L, ATG2B, ATG3, ATG4A, ATG4D, ATG9B, ATL1, ATP1A4, ATP6V1E1, ATP6V1F, ATP6V1G2, ATP8A1, B3GALNT1, B3GNT1, B3GNT9, B4GALNT1, B4GALT3, BACE1, BACH2, BAG5, BAZ2B, BCDIN3D, BCL2, BMF,
BMP7, BRD2, BRDT, BRF1, BRSK2, BRWD1, BRWD3, BSN, C1orf21, C1QL1, C21orf91, C2CD3, C2CD4C, C5orf24, C9orf40, CA3, CABIN1, CACNA2D1, CADM2, CADPS, CADPS2, CAMK4, CAMKK2, CAP1, CARMIL2,
CBFA2T2, CBFA2T3, CBX1, CBY1, CC2D2A, CCDC61, CCDC85B, CCDC85C, CCDC88B, CCDC88C, CCNE2, CCP110, CD200, CD47, CD93, CDC42BPG, CDC42EP3, CDC7, CDCA7L, CDHR2, CDK4, CDK5RAP2, CDKN2AIP, CELF4, CEND1,
CENPB, CENPC, CENPH, CENPI, CENPO, CENPP, CENPQ, CENPT, CENPU, CEP152, CEP192, CEP295, CEP41, CEP57, CEP68, CEP72, CEP78, CEP83, CEP97, CETN3, CFAP298, CFAP36, CFAP418, CFDP1, CHGA,
CHGB, CHKA, CHN1, CHN2, CIBAR1, CIRBP, CIZ1, CKM, CLNS1A, CLVS2, CMIP, CNOT6, CNOT7, CNRIP1, CNTLN, COA8, COCH, COLEC10, COMP, CPE, CPLX1, CPLX2, CPNE6, CPSF7, CRABP1,
CRIP2, CRMP1, CROCC, CRTC3, CTNND2, CTSF, CUBN, CXXC1, CYFIP2, CYP2U1, DACH1, DACH2, DBR1, DCAF11, DCAF16, DCLK2, DCUN1D5, DCX, DDC, DENND11, DEPDC5, DGCR6L, DGKB, DGKE, DIPK2A,
DLL1, DLL3, DLX1, DLX2, DLX6, DMXL2, DNAJC12, DNAL1, DNM1, DNMT1, DNMT3A, DNMT3B, DOP1A, DOT1L, DPYD, DPYSL5, DTX3, DUT, DYNC1I1, DYNC2LI1, DYNLT2B, DYRK1A, EEFSEC, EEIG2, ELAPOR2,
ELAVL3, ELAVL4, ELF2, ELK1, ELOB, ELOF1, EMILIN3, EML1, EMX1, ENC1, ENOX1, EPB41, EPC2, EPHA7, EPM2AIP1, ERO1B, ETAA1, ETS1, EVI5L, EVL, EXO1, F10, FABP2, FADS1, FAM111B,
FAM117B, FAM168A, FAM193B, FAM20B, FAM20C, FAM76A, FAM76B, FAM89B, FANCE, FBRS, FBXO3, FBXO38, FBXO45, FCHSD2, FDFT1, FEN1, FLJ22184, FLT1, FLYWCH1, FMN2, FOXA2, FOXJ3, FOXK2, FOXP2, FREM2,
FRMD5, FSD1L, FTO, FXYD6, GABARAPL1, GABARAPL2, GCH1, GDAP1, GDI1, GFOD1, GFOD2, GIMAP4, GIT1, GKAP1, GLB1L3, GNAO1, GNAZ, GNB1, GNB5, GNG2, GNG4, GNPDA2, GON7, GPHN, GPM6A,
GPRC5B, GPRIN1, GRB14, GRIPAP1, GRP, GSE1, GSK3A, GSK3B, GSKIP, GTPBP1, H1-10, H1-2, H2AC18, H2AZ2, HACE1, HADH, HAPSTR1, HCFC2, HDAC9, HDGFL3, HDHD2, HEXD, HIRIP3, HIVEP3, HMCES,
HMG20B, HMGB2, HMGCR, HMGCS1, HMGN2, HMGN3, HNRNPUL2, HOXA10, HOXD11, HOXD13, HP, HPF1, HPSE, HRC, HSPBAP1, ID4, IFT140, IFT22, IFT43, IFT52, IFT57, IFT70A, IGFBP2, IGFBP5, IGFBPL1,
ING1, ING2, INHBE, INPPL1, INSM1, IPO9, IRF2BP2, IRX5, ITLN2, ITPK1, JADE1, JMJD1C, JMJD7, JPH1, JPT2, KAT6A, KAT6B, KAT7, KATNAL1, KBTBD6, KCNB2, KCTD14, KCTD15, KCTD16, KCTD8,
KDM1A, KDM4A, KDM4C, KDM7A, KHDRBS2, KHK, KIAA0232, KIAA1328, KIF1A, KIF21B, KIF24, KIF2A, KIF5A, KIF5C, KIT, KLC1, KLF12, KLF13, KLHL25, KLHL4, KLHL41, KMT2A, KMT5C, KYAT1, KYAT3,
L3MBTL3, LAMB4, LARP1B, LATS1, LCMT2, LFNG, LIN54, LMBRD2, LMNB1, LONRF2, LPL, LRBA, LRCH2, LRP11, LRRC45, LRRC75A, LTBP4, LUC7L2, LUC7L3, MACROD2, MAD2L2, MADD, MAFG, MAGEA2, MAGEA6,
MAML1, MANEAL, MAP1A, MAP1B, MAP1LC3B2, MAP3K11, MAP3K21, MAPRE2, MAZ, MB, MBD1, MBIP, MBTPS1, MCM9, MEF2A, MEN1, MEP1A, MEST, MEX3B, MEX3C, MEX3D, MLLT1, MPDZ, MPP2, MRNIP,
MRPL55, MSH2, MSH6, MSL2, MTCL3, MTFR1L, MTHFD2, MTHFD2L, MTMR7, MTMR9, MTURN, MYCL, MYEF2, MYL6B, MYPOP, MYSM1, MYT1, MYT1L, N4BP2, NAA20, NAA40, NAA80, NACAD, NAP1L4, NAP1L5,
NAPB, NAV1, NCAM2, NCAPD3, NCAPG2, NCAPH2, NCOA1, NCOR2, NCR3LG1, NDC80, NEDD1, NELL1, NFASC, NFE2L3, NFIB, NIPAL3, NLRC5, NOL4, NPAT, NPDC1, NPTXR, NR2F1, NRBF2, NRBP2, NSD2,
NSD3, NSG2, NSMCE4A, NT5DC2, NTAQ1, NTM, NTS, NUDCD3, NUDT3, NYNRIN, ODF2, ORC6, OSBPL7, OTUD4, OVOL2, PACSIN1, PAGE1, PAGE2B, PALM, PAM, PARP2, PBRM1, PBX1, PCDH9, PCDHB11,
PCGF5, PCM1, PCP4L1, PCSK1, PCSK1N, PCSK2, PCYOX1L, PDE1A, PDK1, PDXP, PDZRN3, PEG10, PELI1, PEX5L, PFN2, PGAM2, PGAP1, PGAP4, PGAP6, PHACTR3, PHF12, PHF20L1, PHF21A, PHYHIPL, PIAS2,
PICK1, PIN1, PIPOX, PITHD1, PJA2, PKN1, PLCL2, PLCXD1, PLEKHG1, PNISR, PNMA2, PNMA8A, POGK, POLA2, POLD2, POMGNT2, POMP, POU3F3, PPDPF, PPM1E, PPP2R5B, PPP3CA, PPP3R1, PPP4R3A, PPT1,
PRKRA, PRR14L, PRSS1, PRSS2, PRSS3, PSD3, PSIP1, PSMC3IP, PSMG1, PSMG2, PTN, PTPDC1, PTPRN2, PTPRZ1, PTTG1, PYGO1, QTMAN, R3HCC1, RAB33A, RAB39A, RAB39B, RAB3A, RAB3C, RAB3IP, RAD51B,
RALGAPA1, RANBP6, RAVER1, RBBP8, RBM18, RBPJ, RCAN1, RCAN3, RCC2, RCOR1, RCOR3, RECQL4, REEP1, RELN, REM1, RERE, RFC2, RFC3, RFC4, RFX2, RFX3, RIC8B, RIMS2, RMI2, RNF111,
RNF126, RNF168, RNFT2, RNGTT, ROCK1, ROGDI, RPA2, RPRD1A, RPS6KA5, RSRC2, RTF1, RTL8A, RTL8C, RTN1, RTN3, RUFY3, SAE1, SAMD1, SAMD4B, SAPCD2, SARDH, SARM1, SATB1, SCAF4, SCAI,
SCAPER, SCG2, SCG3, SCG5, SCGN, SCIN, SDCCAG8, SDHAF4, SECISBP2, SENP5, SENP7, SEPSECS, SEPTIN5, SESN1, SESTD1, SETD1B, SETD7, SEZ6, SGTA, SGTB, SH2B1, SH3GL2, SH3GLB2, SIAH1, SIVA1,
SIX2, SLBP, SLC22A9, SLC25A25, SLC25A29, SLC25A4, SLC2A13, SLC41A3, SLC4A10, SLC4A8, SLC8A1, SLFN14, SLITRK4, SLX4IP, SMAD9, SMARCAD1, SMARCC2, SMARCD1, SMC5, SMG7, SMOC2, SNAP25, SNAPC3, SNCA, SNCB,
SNRNP27, SNRPD1, SOBP, SOCS2, SOX1, SOX2, SP4, SP6, SP8, SPATA33, SPC24, SPC25, SPICE1, SPIN4, SPOCK1, SPOCK2, SRCIN1, SREK1, SRSF4, SRSF8, SS18L1, SSBP2, SSRP1, SSX2, SSX2IP,
ST18, STARD4, STAU2, STC1, STC2, STIL, STK33, STMN1, STMN2, STMN3, STMN4, STRN4, STX17, STX1A, STX2, STXBP5L, SUPT16H, SV2A, SYN1, SYNE2, SYNPO2L, SYP, SYT1, SYT4, SZT2,
TADA2A, TAGLN3, TAPT1, TBC1D16, TBC1D24, TCEAL2, TCEAL3, TCEAL5, TCEAL8, TCF12, TCHP, TDP2, TERF2IP, TFDP1, TFDP2, THAP11, THAP4, THTPA, TIAM1, TIFA, TIGD2, TLE5, TLL1, TMED8, TMEM92,
TMPO, TMX4, TNFSF9, TNXB, TOX, TPPP, TPPP3, TRAPPC6B, TRIM36, TRIM39, TRIM44, TRPM2, TSHZ1, TSHZ3, TSPAN7, TSPY10, TTBK1, TTC3, TTC31, TTC5, TTC9, TTLL5, TUBA1B, TUBA3C, TUBB1,
TUBB2A, TUBB3, TUBB6, TUBG2, TUBGCP4, TXLNB, TYROBP, UBA2, UBE2K, UBE2V2, UBR7, UBXN2B, UBXN7, UHRF2, UNC13B, UNK, UNKL, USP13, USP31, USP48, USP9Y, VAPA, VEGFA, VEZF1, VGF,
VPS37B, VPS4B, VWA5B2, WDR25, WDR7, WDR76, WEE1, XPO7, YEATS2, YWHAQ, YY1, ZBED5, ZBED8, ZBTB12, ZBTB14, ZBTB21, ZBTB34, ZBTB43, ZBTB44, ZBTB45, ZC2HC1A, ZCCHC10, ZCCHC14, ZDHHC2, ZFAND5,
ZFP1, ZFP62, ZFP91, ZFPM1, ZIC5, ZMAT2, ZNF100, ZNF146, ZNF148, ZNF189, ZNF195, ZNF205, ZNF24, ZNF260, ZNF264, ZNF292, ZNF324, ZNF346, ZNF367, ZNF410, ZNF428, ZNF436, ZNF451, ZNF516, ZNF568,
ZNF595, ZNF598, ZNF606, ZNF609, ZNF646, ZNF689, ZNF711, ZNF738, ZNF768, ZNF821, ZNF93, ZNG1A, ZNG1B, ZSCAN18, ZWINT, ZYG11B
